Organism: Mus musculus
Source: Gene Ontology annotations
Aspect: molecular function
Evidence codes: IBA biological aspect of ancestor; IEA electronic annotation; ISO sequence orthology; ISS sequence or structural similarity

Genes annotated directly (1):
- Paics (phosphoribosylaminoimidazole carboxylase, phosphoribosylaminoribosylaminoimidazole, succinocarboxamide synthetase): enables, IEA; ISS; IBA; ISO; 4 more

GO term: phosphoribosylaminoimidazolesuccinocarboxamide synthase activity
Catalysis of the reaction: 5-amino-1-(5-phospho-D-ribosyl)imidazole-4-carboxylate + L-aspartate + ATP = (2S)-2-[5-amino-1-(5-phospho-beta-D-ribosyl)imidazole-4-carboxamido]succinate + ADP + 2 H+ + phosphate.
Identifier: GO:0004639
Parent terms: is a acid-amino acid ligase activity
